acromicric dysplasia
Rattus norvegicus, Rat Genome Database disease ontology annotations

An osteochondrodysplasia characterized by autosomal dominant inheritance of severe short stature, short hands and feet, joint limitations, mild facial anomalies, skin thickening, and bone abnormalities including delayed bone age, cone-shaped epiphyses, shortened long tubular bones, and ovoid vertebral bodies that has material basis in heterozygous mutation in FBN1 on 15q21.1.

Identifier: DOID:0111243
Synonyms: ACMICD; acromicric skeletal dysplasia; geleophysic dwarfism
Parent terms: is a osteochondrodysplasia; is a Congenital Limb Deformities
Child terms with annotated genes: geleophysic dysplasia (3)
Evidence codes: ISO sequence orthology

Genes annotated directly (4):
- Adamtsl2 (ADAMTS-like 2): ISO from CTD PMID:18677313; ISO from ClinVar PMID:24014090
- Fbn1 (fibrillin 1): ISO from CTD; ISO from OMIM; ISO from ClinVar PMID:10189222; 3 more
- Smad2 (SMAD family member 2): ISO from CTD PMID:18677313
- Tgfb1 (transforming growth factor, beta 1): ISO from CTD PMID:18677313

Further genes annotated to more specific terms (1):
Ltbp3
